GO0060008 sertoli cell differentiation
Mus musculus, miEAA, miRWalk GO mature

microRNAs (3):
mmu-miR-145a-5p mmu-miR-124-3p mmu-miR-1a-3p
